Organism: Canis lupus familiaris
Source: Gene Ontology annotations
Aspect: biological process
Evidence codes: IBA biological aspect of ancestor

Genes annotated directly (1):
- TESPA1 (thymocyte expressed, positive selection associated 1): involved in, IBA

GO term: TCR signalosome assembly
The aggregation, arrangement and bonding together of a set of components to form a TCR signalosome.
Identifier: GO:0036399
Synonyms: LAT signalosome assembly; linker for activation of T cells signalosome assembly
Parent terms: is a protein-containing complex assembly
